GO term: tRNA (guanosine(34)-2'-O-ribose)-methyltransferase activity
Species: Sus scrofa
Database: Gene Ontology annotations
Description: Catalysis of the reaction: guanosine(34) in tRNA + S-adenosyl-L-methionine = 2'-O-methylguanosine(34) in tRNA + H+ + S-adenosyl-L-homocysteine.
Identifier: GO:0106340
Synonyms: tRNA (guanosine(34)-2'-O)-methyltransferase activity
Parent terms: is a tRNA (guanine) methyltransferase activity
Aspect: molecular function
Evidence codes: IBA biological aspect of ancestor; IEA electronic annotation

Genes annotated directly (1):
- FTSJ1 (FtsJ RNA 2'-O-methyltransferase 1): enables, IBA; IEA
